cellular response to interleukin-13
Gallus gallus, Gene Ontology annotations

Any process that results in a change in state or activity of a cell (in terms of movement, secretion, enzyme production, gene expression, etc.) as a result of an interleukin-13 stimulus.

Identifier: GO:0035963
Synonyms: cellular response to IL-13
Parent terms: is a response to interleukin-13; is a cellular response to cytokine stimulus
Child terms with annotated genes: interleukin-13-mediated signaling pathway (2)
Aspect: biological process
Evidence codes: IEA electronic annotation

Genes annotated directly (1):
- SHPK (sedoheptulokinase): involved in, IEA

Further genes annotated to more specific terms (2):
- STAT6 (signal transducer and activator of transcription 6)
- JAK1 (Janus kinase 1)
